Organism: Drosophila melanogaster
Source: FlyBase phenotype annotations (phenotypic class, or the anatomical structure affected)

Genes whose perturbation gives this phenotype (3):
- CTCF (CTCF): CTCF<C1> (adult stage) PMID:34311130; CTCF<GE24185> (adult stage) PMID:34311130; CTCF<C2> (adult stage) PMID:34311130; 2 more
- Grip163 (Grip163): Grip163<GE27087> PMID:16476773
- Pvf1 (PDGF- and VEGF-related factor 1): Pvf1<LP23semil1> (dorsal) PMID:15602694

Further genes annotated to more specific terms (159):
abd-A, Abd-B, abt, Altered-abdomen, aos, arm, ash1, Asx, ATP7, Axn, bab1, bab2, bi, bie, br, brm, cad, Catsup, chico, cos, cpl, crooked-setae, cvw, Cyp301a1, Cyp6t3,
cype, dac, dally, Debcl, defl, Dic61B, Dlish, Dll, Dp, dpp, ds, Dsp1, dsx, E(z), east, Eb1, EcR, ef, Efa6, Egfr, egh, Eip93F, en, endos, esg,
exd, fez, Fili, fj, fkh, frm, frtz, fs(2)43Ei, ft, ftz, fy, ge, glide, Glut1, gpp, Hel89B, her, hh, Hsp60A, hth, Ibf2, in, ix, JIL-1, kay,
ken, kkv, klar, l(1)10Ad, l(1)3Bb, l(3)73Cd, lgh, lgs, lin, loco, Mad, mc, MED31, meru, Met, mib, mis, mod(mdg4), morgue, Mp, mr, mwh, mys, oc, pAbp,
pan, pat, patch, Pc, Pcl, ph-d, pic, pil3, pilX, pk, Pka-C1, pns, por, Poxn, prom, Prosbeta6, ptc, Q, Rab23, Ras85D, rea, rp, rss, rub, RYBP,
Sam-S, sc, Scm, Scruffy, ScsbetaG, sct, sge, sim, sm, smo, split-thorax, sts, stt, stx, Su(var)3-7, sub, sx, Sxl, tant, taw, tfc, thvd, tra2, tRNA:Ser-TGA-1-1, trx,
twg, Ubx, uex, upd1, Utx, v(3)03699, vg, vir, wg

Phenotype: adult external abdomen
The external integumentary structures that make up the surface of the adult abdomen.
Identifier: FBbt:00004788
Parent terms: is a tagmatic subdivision of integument; part of adult abdomen; part of adult integumentary system
Child terms with annotated genes: abdominal tergite (132); abdominal sternite (61); pleural membrane (1); analia (25)
